amyotrophic lateral sclerosis type 10
Drosophila melanogaster, Alliance of Genome Resources disease annotations

An amyotrophic lateral sclerosis that has material basis in mutation in the TARDBP gene on chromosome 1.

Identifier: DOID:0060201
Synonyms: ALS10; amyotrophic lateral sclerosis 10; AMYOTROPHIC LATERAL SCLEROSIS 10 WITH OR WITHOUT FRONTOTEMPORAL DEMENTIA
Parent terms: is a amyotrophic lateral sclerosis
Evidence codes: IEA electronic annotation

Associated genes (5):
- cocoon (cocoon): implicated via orthology, IEA based on TARDBP (Hsa), Tardbp (Mmu), tdp-1 (Cel)
- TBPH (TAR DNA-binding protein-43 homolog): implicated, CEA (P{KK108354}unspecified) PMID:29531866; CEA (P{UAS-TBPH.U}unspecified) PMID:32187190; CEA (P{UAS-TBPH.U}unspecified) PMID:24799714; 56 more | implicated via orthology, IEA based on TARDBP (Hsa), Tardbp (Mmu), tdp-1 (Cel)
- Sod3 (Superoxide dismutase 3): implicated via orthology, IEA based on SOD1 (Hsa)
- Sod1 (Superoxide dismutase 1): implicated via orthology, IEA based on SOD1 (Hsa)
- Atx2 (Ataxin-2): implicated via orthology, IEA based on ATXN2 (Hsa)
